Organism: Schizosaccharomyces pombe
Source: PomBase single-locus phenotype annotations

Genes whose perturbation gives this phenotype (1):
- rad9 (checkpoint clamp complex protein Rad9): rad9::ura4+ (disruption, Not assayed or wild type, Enzyme assay data) PMID:9566891

Phenotype: increased 5'-deoxyribonuclease (pyrimidine dimer) activity
A molecular function phenotype in which the observed rate of 5'-deoxyribonuclease (pyrimidine dimer) activity is increased.
Identifier: FYPO:0007143
Parent terms: is a increased catalytic activity; is a abnormal 5' deoxyribonuclease (pyrimidine dimer) activity
